microRNA: rno-miR-493-5p
Species: Rattus norvegicus
Database: miRDB v6.0
Method: targets predicted by MirTarget, scored from 50 to 100; a score above 80 is most likely real

Predicted targets, score 80 to 90 (79):
- Aig1 (androgen-induced 1)
- Alg14 (ALG14, UDP-N-acetylglucosaminyltransferase subunit)
- Ankrd17 (ankyrin repeat domain 17)
- Apoo (apolipoprotein O)
- Atad2 (ATPase family, AAA domain containing 2)
- Atp5f1a (ATP synthase F1 subunit alpha)
- C1ql1 (complement C1q like 1)
- Carm1 (coactivator-associated arginine methyltransferase 1)
- Cks2 (CDC28 protein kinase regulatory subunit 2)
- Cnksr3 (Cnksr family member 3)
- Colec12 (collectin sub-family member 12)
- Crispld2 (cysteine-rich secretory protein LCCL domain containing 2)
- Dab2ip (DAB2 interacting protein)
- Denr (density regulated reinitiation and release factor)
- Dip2c (Dip2 acetate--CoA ligase C)
- Dld (dihydrolipoamide dehydrogenase)
- Dlg2 (discs large MAGUK scaffold protein 2)
- Dsc2 (desmocollin 2)
- Eif4enif1 (eukaryotic translation initiation factor 4E nuclear import factor 1)
- Elavl1 (ELAV like RNA binding protein 1)
- Etv5 (ETS variant transcription factor 5)
- Fbxl3 (F-box and leucine-rich repeat protein 3)
- Fbxo33 (F-box protein 33)
- Fermt2 (FERM domain containing kindlin 2)
- Fn1 (fibronectin 1)
- Gria3 (glutamate ionotropic receptor AMPA type subunit 3)
- Gsdmd (gasdermin D)
- Gtf3c3 (general transcription factor IIIC subunit 3)
- Hif1a (hypoxia inducible factor 1 subunit alpha)
- Homer1 (homer scaffold protein 1)
- Igsf10 (immunoglobulin superfamily, member 10)
- Itgb1 (integrin subunit beta 1)
- Jun (Jun proto-oncogene, AP-1 transcription factor subunit)
- Kat6a (lysine acetyltransferase 6A)
- Klhl14 (kelch-like family member 14)
- L1cam (L1 cell adhesion molecule)
- Lrp12 (LDL receptor related protein 12)
- M6pr (mannose-6-phosphate receptor, cation dependent)
- Mapk8 (mitogen-activated protein kinase 8)
- Mef2a (myocyte enhancer factor 2a)
- Nab1 (Ngfi-A binding protein 1)
- Ndufs5 (NADH:ubiquinone oxidoreductase subunit S5)
- Nfkbia (NFKB inhibitor alpha)
- Nr4a3 (nuclear receptor subfamily 4, group A, member 3)
- Nudcd1 (NudC domain containing 1)
- Paip1 (poly(A) binding protein interacting protein 1)
- Pgrmc2 (progesterone receptor membrane component 2)
- Pitpnb (phosphatidylinositol transfer protein, beta)
- Ppfia1 (PPFI scaffold protein A1)
- Ppp3ca (protein phosphatase 3 catalytic subunit alpha)
- Prps2 (phosphoribosyl pyrophosphate synthetase 2)
- Rab33b (RAB33B, member RAS oncogene family)
- Rab5c (RAB5C, member RAS oncogene family)
- Reep1 (receptor accessory protein 1)
- Rev3l (REV3 like, DNA directed polymerase zeta catalytic subunit)
- Rfx7 (regulatory factor X, 7)
- Rhot1 (ras homolog family member T1)
- Sall1 (spalt-like transcription factor 1)
- Sbno1 (strawberry notch homolog 1)
- Scn2a (sodium voltage-gated channel alpha subunit 2)
- Sec24b (SEC24 homolog B, COPII component)
- Serpinb2 (serpin family B member 2)
- Slc30a7 (solute carrier family 30 member 7)
- Sorcs3 (sortilin-related VPS10 domain containing receptor 3)
- Srpx (sushi-repeat-containing protein, X-linked)
- Stam (signal transducing adaptor molecule)
- Stt3b (STT3 oligosaccharyltransferase complex catalytic subunit B)
- Suv39h2 (SUV39H2 histone lysine methyltransferase)
- Sv2b (synaptic vesicle glycoprotein 2b)
- Swap70 (switching B-cell complex subunit SWAP70)
- Tbc1d22b (TBC1 domain family, member 22B)
- Tbx18 (T-box transcription factor 18)
- Tcf7l2 (transcription factor 7 like 2)
- Tdo2 (tryptophan 2,3-dioxygenase)
- Tmx1 (thioredoxin-related transmembrane protein 1)
- Ube2g1 (ubiquitin-conjugating enzyme E2G 1)
- Vps13d (vacuolar protein sorting 13 homolog D)
- Wdr33 (WD repeat domain 33)
- Zfand5 (zinc finger AN1-type containing 5)

Predicted targets, score 90 to 100 (64):
Cdh11, Ano4, Gtf2ird1, Syt4, Dhx36, Slc34a2, Ltbp3, Hipk1, Arhgap12, 9330159F19Rikl, Jph3, Zfp384, Hivep2, Ap3s1, Ahdc1, Zic2, Pcgf2, Nlgn3, Ythdf3, Arfgef1, Vamp2, Faxc, Rai1, Pbx3, Abtb2,
Dll1, Ak5, Tfap2e, Nudt12, Slain2, Rad54b, Shld2, Ube2v2, Sat1, Kdelr2, Cited2, Snrpb2, Pwwp3b, Sos2, Fzd4, Atp5mk, Hectd2, Hook3, Klf3, Mllt10, Gabra5, Mbnl2, Rasl11b, Stag1, Tmem106b,
Gipr, Fbxl22, Hp1bp3, Prrg1, Vash2, Spon1, Map1b, Rrp15, Fnip1, Trhde, Uck2, C10h5orf15, Tmeff1, Fubp1

Transcript models since retired from RefSeq, score 80 or more (2):
NM_001106909, NM_001109157
